Organism: Mus musculus
Source: MSigDB 2026.2.Mm, Mammalian Phenotype Ontology

Members (6):
- Gnrhr (gonadotropin releasing hormone receptor)
- Kiss1r (KISS1 receptor)
- Kit (Kit proto-oncogene receptor tyrosine kinase)
- Lbr (lamin B receptor)
- Lepr (leptin receptor)
- Ovol1 (ovo like zinc finger 1)

Gene list: MP_CONSTRICTED_VAGINA_ORIFICE
shrunken, narrowed external median slit located inferior and posterior to the external urethral orifice in the female
Exact source: MP:0001143
